# DOLK

Organism: Homo sapiens
Source: Enrichr library BioPlex 2017
Set type: proteins that physically interact with the named protein or belong to its complex
Resource: http://bioplex.hms.harvard.edu/

Genes (11):
- APLNR (apelin receptor)
- CD274 (CD274 molecule)
- ERGIC3 (ERGIC and golgi 3)
- FPR2 (formyl peptide receptor 2)
- KCNA5 (potassium voltage-gated channel subfamily A member 5)
- KCNA6 (potassium voltage-gated channel subfamily A member 6)
- LRRC4C (leucine rich repeat containing 4C)
- SLC2A12 (solute carrier family 2 member 12)
- TMEM171 (transmembrane protein 171)
- TNFRSF1A (TNF receptor superfamily member 1A)
- TPRA1 (transmembrane protein adipocyte associated 1)
